# decreased susceptibility to weight gain

Organism: Mus musculus (genes given as human orthologs)
Source: Harmonizome dataset MPO Gene-Phenotype Associations
Set type: phenotype
Association: gene-phenotype associations from phenotyping studies of knockout mice
Measurement: association by various assays depending on phenotype

smaller increase in body weight over time when compared to the average increase in weight on the same diet, with equal energy (calorie) intake (Mammalian Phenotype Ontology, MP_0010182)

Genes (113):
IKBKE, CLPP, AKT2, SOCS3, INPP5K, OPA1, DOK1, ARRDC3, CBL, LIPE, INPPL1, CACNA1B, SAMD4A, COL1A1, DUSP1, NMUR2, PRKAB1, GDF3, CRTC3, CACNA1G, EPM2AIP1, MFSD2A, SLC16A1, MCHR1, KCNJ11,
SGMS2, ABCG1, SIK3, PCNA, MAPK13, ACOT11, SERTAD2, NR1H4, BCAT2, FABP5, A2M, PRKAR2B, NCOR1, RGPD1, CAV1, GPR50, COL5A3, GPR21, HIF1AN, ZFAND5, AGTR2, SRA1, PGF, PPARGC1A, KCNA3,
CREBBP, PNRC2, FABP2, CIDEC, NR2C2, HSD11B1, HMGA2, MBOAT4, AHSG, PLIN1, CRBN, RMI1, NOCT, CERS6, ITPRID2, SLC25A25, MARK2, PLIN2, FOXS1, LDLR, MARK3, MAPK8, DGAT1, LRP6, PTPN1,
AKT1, GPD2, ADIPOR2, PNLIP, CNR1, SLC13A5, PDE10A, ESRRA, ARID5B, SLC27A5, PASK, RCAN2, TNF, GALP, FTO, SDC3, GHSR, MIR378A, SELENON, HADH, PRCP, MOGAT2, PPARG, CAMKK2, MARK4,
TRPV1, CNOT3, AHNAK, AEBP1, LCLAT1, NCOA3, SCD, RLN3, NPC1L1, UCP1, MTM1, GATM, TBC1D1

Link: http://www.informatics.jax.org/searches/Phat.cgi?id=MP:0010182
